GO term: hydroxyisourate hydrolase activity
Species: Danio rerio
Database: Gene Ontology annotations
Description: Catalysis of the reaction: 5-hydroxyisourate + H2O = 5-hydroxy-2-oxo-4-ureido-2,5-dihydro-1H-imidazole-5-carboxylate + H+.
Identifier: GO:0033971
Parent terms: is a hydrolase activity, acting on carbon-nitrogen (but not peptide) bonds, in cyclic amides
Aspect: molecular function
Evidence codes: IDA direct assay; IEA electronic annotation

Genes annotated directly (2):
- urahb (urate (5-hydroxyiso-) hydrolase b): enables, IEA
- uraha (urate (5-hydroxyiso-) hydrolase a): enables, IDA PMID:27922051; IDA PMID:28508122; IEA
